Organism: Canis lupus familiaris
Source: Gene Ontology annotations
Aspect: cellular component
Evidence codes: IBA biological aspect of ancestor; IEA electronic annotation

Genes annotated directly (5):
- ACVR1B: part of, IBA; IEA
- TGFBR2: part of, IBA
- ACVR2B: part of, IBA; IEA
- ACVR1: part of, IEA
- ACVR2A: part of, IEA

GO term: activin receptor complex
A protein complex that acts as an activin receptor. Heterodimeric activin receptors, comprising one Type I activin receptor and one Type II receptor polypeptide, and heterotrimeric receptors have been observed.
Identifier: GO:0048179
Parent terms: is a plasma membrane signaling receptor complex; is a serine/threonine protein kinase complex
